Set: positive regulation of gastrulation (GO:2000543)
Species: Danio rerio
Database: FishEnrichr library GO Biological Process GeneRIF
Set type: genes linked to the term through PubMed papers that mention both

Genes (16):
bmper, chrd, fgf8a, gsc, hgfa, hgfb, lhx2b, lhx9, lypd6, met, nlk1, pou5f3, ptk7b, twsg1a, vox, wnt8a
